Gene list: enosf1
Organism: Homo sapiens
Source: Harmonizome dataset GeneRIF Biological Term Annotations
Set type: biological term
Association: gene-biological term associations from literature-supported statements describing functions of genes
Measurement: association by literature curation
enolase superfamily member 1. This gene was originally identified as a naturally occurring antisense transcript to the human thymidylate synthase gene. Alternate splice variants have been described, one of which (named rTSalpha) represents an alternate 3'UTR that is complementary to the 3'UTR and terminal intron of the thymidylate synthase (TS) RNA and down-regulates TS expression. Other transcript variants (rTSbeta and rTSgamma) do not overlap the TS locus. The function of this gene appears to be primarily to regulate expression of the TS locus both via the antisense transcript as well as through the encoded proteins. [provided by RefSeq, Mar 2010] (NCBI Entrez Gene Database, 55556)

Genes (2):
- ENOSF1 (enolase superfamily member 1)
- TYMS (thymidylate synthetase)
